Organism: Caenorhabditis elegans
Source: WormEnrichr library Coexpression Predicted GO Molecular Function 2018
Set type: genes predicted for the term from their co-expression with genes already linked to it

Genes (141):
act-2, air-1, aka-1, akt-1, aos-1, ari-1.4, atx-3, bath-41, bath-42, C01G5.5, C55B6.1, cas-2, cdc-25.1, cdc-7, cdk-1, cku-70, cpb-3, cpna-3, cup-5, cyb-2.1, cyb-2.2, cyb-3, cyy-1, daf-18, drp-1,
drsh-1, dscc-1, dut-1, dvc-1, edc-3, ehbp-1, eif-2A, ensa-1, ergo-1, eri-1, F40F8.11, F44B9.8, F52B5.2, F55A11.4, F56F11.4, fem-2, fsn-1, gld-3, glh-3, glp-1, gna-2, gtf-2E1, him-18, hira-1, hop-1,
hpr-17, ima-1, ima-2, imb-2, inx-14, inx-22, kin-4, lag-1, let-92, lex-1, lin-54, marc-3, mcm-10, mei-1, mes-1, mex-1, mex-5, mex-6, mop-25.3, mre-11, mut-7, nish-1, npp-10, npp-14, npp-19,
nse-1, oma-2, ooc-3, paa-1, pak-2, pash-1, patr-1, pbs-2, pbs-7, pcn-1, pgap-1, pgs-1, pie-1, pig-1, pigv-1, plk-1, pold-1, pos-1, prmt-9, puf-6, puf-7, rad-23, rad-51, ran-1, rars-2,
rcor-1, rga-3, rpb-3, rpn-13, rpt-1, rpt-4, rpt-5, samp-1, sel-10, slfl-5, snpc-1.2, spn-4, srgp-1, sup-17, sur-6, T16G12.6, tba-1, tbc-2, tbg-1, tbp-1, tdpt-1, tim-1, tsp-12, uba-1, ubc-25,
ubc-9, ufd-3, usp-46, usp28, W04B5.5, wago-1, wdr-4, wee-1.3, xpo-2, zen-4, zipt-11, zipt-2.4, zipt-7.1, ZK524.4, zyg-11, zyg-12

Set: ubiquitin-like protein ligase binding (GO:0044389)
